Gene list: Lymphangiosarcoma
Species: Homo sapiens
Database: Harmonizome dataset DISEASES Text-mining Gene-Disease Association Evidence Scores 2025
Set type: disease
Association: gene-disease associations from automated text-mining of biomedical literature
Measurement: association by text-mining

Genes (40):
- PECAM1 (platelet and endothelial cell adhesion molecule 1)
- PROX1 (prospero homeobox 1)
- LYVE1 (lymphatic vessel endothelial hyaluronan receptor 1)
- CD34 (CD34 molecule)
- FLT4 (fms related receptor tyrosine kinase 4)
- PDPN (podoplanin)
- PTPRB (protein tyrosine phosphatase receptor type B)
- VWF (von Willebrand factor)
- SLC43A3 (solute carrier family 43 member 3)
- PLCG1 (phospholipase C gamma 1)
- MYC (MYC proto-oncogene, bHLH transcription factor)
- TIE1 (tyrosine kinase with immunoglobulin like and EGF like domains 1)
- VEGFC (vascular endothelial growth factor C)
- NUP160 (nucleoporin 160)
- KDR (kinase insert domain receptor)
- SOX18 (SRY-box transcription factor 18)
- CAMTA1 (calmodulin binding transcription activator 1)
- VEGFD (vascular endothelial growth factor D)
- F8 (coagulation factor VIII)
- SNRK (SNF related kinase)
- TP53 (tumor protein p53)
- NF1 (neurofibromin 1)
- TEK (TEK receptor tyrosine kinase)
- MTOR (mechanistic target of rapamycin kinase)
- PTPN12 (protein tyrosine phosphatase non-receptor type 12)
- RB1CC1 (RB1 inducible coiled-coil 1)
- TSC2 (TSC complex subunit 2)
- HRAS (HRas proto-oncogene, GTPase)
- NRAS (NRAS proto-oncogene, GTPase)
- KIT (KIT proto-oncogene, receptor tyrosine kinase)
- BRCA1 (BRCA1 DNA repair associated)
- PIK3CA (phosphatidylinositol-4,5-bisphosphate 3-kinase catalytic subunit alpha)
- MDM2 (MDM2 proto-oncogene)
- IL2 (interleukin 2)
- BRCA2 (BRCA2 DNA repair associated)
- FOXC2 (forkhead box C2)
- TFE3 (transcription factor binding to IGHM enhancer 3)
- ITGA9 (integrin subunit alpha 9)
- NRP2 (neuropilin 2)
- CCBE1 (collagen and calcium binding EGF domains 1)
